Organism: Homo sapiens
Source: Harmonizome dataset Pathway Commons Protein-Protein Interactions
Set type: interacting protein
Association: protein-protein associations from low-throughput or high-throughput protein-protein interaction data
Measurement: association by data aggregation

Genes (2):
- APC (APC regulator of Wnt signaling pathway)
- UBC (ubiquitin C)

Set: KRT23
keratin 23, type I. The protein encoded by this gene is a member of the keratin family. The keratins are intermediate filament proteins responsible for the structural integrity of epithelial cells and are subdivided into cytokeratins and hair keratins. The type I cytokeratins consist of acidic proteins which are arranged in pairs of heterotypic keratin chains. The type I cytokeratin genes are clustered in a region of chromosome 17q12-q21. Alternative splicing results in multiple transcript variants. [provided by RefSeq, Sep 2013] (NCBI Entrez Gene Database, 25984)
Link: http://www.ncbi.nlm.nih.gov/gene/25984
